MKX (Homo sapiens): relations recorded in MSigDB transcription factor motif sets

MKX has its expression controlled by FOXC1; HSF1; SPI1; TCF3.